# interstitial nephritis

Organism: Xenopus laevis
Source: Alliance of Genome Resources disease annotations
Evidence codes: IEA electronic annotation

Inflammation of the interstitial tissue of the kidney. This term is generally used for primary inflammation of KIDNEY TUBULES and/or surrounding interstitium. For primary inflammation of glomerular interstitium, see GLOMERULONEPHRITIS. Infiltration of the inflammatory cells into the interstitial compartment results in EDEMA, increased spaces between the tubules, and tubular renal dysfunction.

Associated genes (6):
- apoa1.S (apolipoprotein A-I S homeolog): implicated via orthology, IEA based on APOA1 (Hsa)
- crp.2.L (C-reactive protein, pentraxin-related, gene 2 L homeolog): implicated via orthology, IEA based on CRP (Hsa)
- crp.4.L (C-reactive protein, pentraxin-related, gene 4 L homeolog): implicated via orthology, IEA based on CRP (Hsa)
- apoa1.L (apolipoprotein A-I L homeolog): implicated via orthology, IEA based on APOA1 (Hsa)
- crp.L (C-reactive protein, pentraxin-related L homeolog): implicated via orthology, IEA based on CRP (Hsa)
- crp.2.S (C-reactive protein, pentraxin-related, gene 2 S homeolog): implicated via orthology, IEA based on CRP (Hsa)

Further genes annotated to more specific terms (12):
rbp4.S ambp.L calcb.S cxcl8a.S ace.L tlr1.L cfb.L fan1.L cfb.S cxcl8a.L rbp4.L calcb.L

Identifier: DOID:1063
Synonyms: interstitial nephritides; renal tubulo-interstitial disease; tubulointerstitial nephritides; tubulointerstitial nephritis
Parent terms: is a nephritis
Child terms with annotated genes: karyomegalic interstitial nephritis (1); pyelonephritis (11)
